# INTAC complex

Organism: Canis lupus familiaris
Source: Gene Ontology annotations
Aspect: cellular component
Evidence codes: IBA biological aspect of ancestor; IEA electronic annotation

A protein complex containing Integrator and protein phosphatase 2A core enzyme (PP2A-AC) that stably associates with the C-terminus of RNA polymerase II and promotes premature RNA polymerase II transcription termination.

Genes annotated directly (1):
- INTS7 (integrator complex subunit 7): part of, IBA; IEA

Genes annotated directly: part of, IEA (11):
- PPP2CA (protein phosphatase 2 catalytic subunit alpha)
- INTS15 (integrator complex subunit 15)
- INTS9 (integrator complex subunit 9)
- INTS13 (integrator complex subunit 13)
- INTS5 (integrator complex subunit 5)
- INTS8 (integrator complex subunit 8)
- INTS3 (integrator complex subunit 3)
- INTS11 (integrator complex subunit 11)
- INTS1 (integrator complex subunit 1)
- INTS14 (integrator complex subunit 14)
- INTS12 (integrator complex subunit 12)

Identifier: GO:0160232
Synonyms: integrator-PP2A complex
Parent terms: is a nuclear protein-containing complex
